# Exercise-induced hyperinsulinemic hypoglycemia

Organism: Homo sapiens
Source: Enrichr library Rare Diseases AutoRIF ARCHS4 Predictions
Set type: genes associated with a disease
Resource: https://amp.pharm.mssm.edu/geneshot/

Genes (200):
MLXIPL, APOA2, CIROZ, HLF, CPE, FAM47E-STBD1, F2, G6PC2, STBD1, RAB17, SOAT2, MAN1A1, AGFG2, FAM3B, MOGAT2, CHDH, SLC7A2, CDHR2, SERPIND1, CDHR5, ORM2, PFKFB2, SMPDL3A, PHYH, NR1H4,
CYP4F2, EPB41L4B, PRR15L, SCGN, FGFR4, SLC39A5, DHRS2, PIGZ, TMEM37, HPN, PCK1, GJB1, SHISAL2B, NOTUM, SLC13A5, FGG, ASGR2, HNMT, POR, EPCAM, ALDOB, ABCG8, SERPINA5, CREB3L3, GOLT1A,
FGB, PCK2, ARSL, TJP2, SLC2A2, ABCC2, ANG, INS-IGF2, C1orf115, F7, C3, C4A, PRODH2, SLC37A4, F5, PROC, SEC16B, CASR, USH1C, CPB2, SLC30A8, C5, PTPRN, HADH, SUCLG2,
EPS8L3, CYP4F12, CFI, SLC38A3, EML4, CLRN3, INS, FABP1, GPC3, GBA3, PLA2G12B, APOC4-APOC2, MAT1A, AGT, ISX, ABCC6, UGT2B10, SERPINA1, MGST2, KCNK16, ALDH4A1, TM4SF5, F10, MATN3, ACAA2,
SCG3, NR1I2, APOC3, ALB, SERPINF2, IGFBP1, RP11-407N17.3, HEPACAM2, ITIH2, GUCY2C, MAFA, RBP4, MTTP, TMEM181, F11, A2M, TMED6, RP11-404G16.2, RGN, SEMA4G, SLC5A1, PCSK1, BPIFB2, SLC7A8, APOH,
APOB, PAH, MEP1A, PDX1, APOM, SCG5, MST1P2, MST1, PIPOX, ERO1B, ASGR1, ABCG5, PLS1, QPCT, C4B_2, KHK, COL27A1, ENTPD5, ERBB3, EPHX2, DUSP9, SMLR1, IAPP, GPT2, ACSL5,
SELENOP, CFB, RP11-903H12.5, SLC5A9, VIL1, GLYCTK, AHSG, FGL1, UGT2A3, SYT7, PTPRH, SCP2, FMO5, C2orf72, TSPYL1, ADCYAP1, AMBP, EHHADH, HYAL1, C2, CES2, ADH6, RPS6KA3, RNF128, DQX1,
AGMAT, CP, HGD, TF, CYP2C18, OTC, FXYD2, NR0B2, TRIM15, SERPINA11, UNC5CL, G6PC1, A1CF, PRAP1, SERPINA3, ACAT1, FTCD, SLC39A14, SERPINA7, MUC13, ACOX1, CDH17, SEPHS2, ITIH3, FGA
